Disease: Language Development Disorders
Species: Homo sapiens
Database: Comparative Toxicogenomics Database
Identifier: MESH:D007805

Marker or mechanism genes (12):
- ERF (ETS2 repressor factor): PMID 23354439
- KCNA2 (potassium voltage-gated channel subfamily A member 2): PMID 25751627
- NRXN1 (neurexin 1): PMID 20157312
- CNTNAP2 (contactin associated protein 2): PMID 20157312, 21082657, 21310003
- SETBP1 (SET binding protein 1): PMID 25217958
- BCL11A (BCL11 transcription factor A): PMID 27120335
- SHANK3 (SH3 and multiple ankyrin repeat domains 3): PMID 16284256, 17173049
- PTEN (phosphatase and tensin homolog): PMID 9286463
- HNMT (histamine N-methyltransferase): PMID 33310825
- FOXP2 (forkhead box P2): PMID 27120335
- DPYD (dihydropyrimidine dehydrogenase): PMID 21114665
- GRIN2A (glutamate ionotropic receptor NMDA type subunit 2A): PMID 23933820
